microRNA: mmu-miR-880-5p
Species: Mus musculus
Database: DIANA-TarBase v9

Targets supported by HITS-CLIP (40):
- Prss8 (serine protease 8 (prostasin))
- Gria2 (glutamate receptor, ionotropic, AMPA2 (alpha 2))
- Cluh (clustered mitochondria homolog)
- Heatr3 (HEAT repeat containing 3)
- Cry2 (cryptochrome circadian regulator 2)
- Ctnnb1 (catenin beta 1)
- Fndc3a (fibronectin type III domain containing 3A)
- Mapre1 (microtubule-associated protein, RP/EB family, member 1)
- Dock9 (dedicator of cytokinesis 9)
- Slco5a1 (solute carrier organic anion transporter family, member 5A1)
- Arhgap5 (Rho GTPase activating protein 5)
- Ptprz1 (protein tyrosine phosphatase receptor type Z, polypeptide 1)
- Ptprs (protein tyrosine phosphatase receptor type S)
- Grin3a (glutamate receptor ionotropic, NMDA3A)
- Syt4 (synaptotagmin IV)
- Sgip1 (SH3-domain GRB2-like (endophilin) interacting protein 1)
- Grm5 (glutamate receptor, metabotropic 5)
- Pura (purine rich element binding protein A)
- Sema6a (sema domain, transmembrane domain (TM), and cytoplasmic domain, (semaphorin) 6A)
- Gls (glutaminase)
- Apc (APC, WNT signaling pathway regulator)
- Rprd2 (regulation of nuclear pre-mRNA domain containing 2)
- Mbp (myelin basic protein)
- Hspa5 (heat shock protein family A (Hsp70) member 5)
- Ttc3 (tetratricopeptide repeat domain 3)
- Ank2 (ankyrin 2, brain)
- Unc5c (unc-5 netrin receptor C)
- Gja1 (gap junction protein, alpha 1)
- Slmap (sarcolemma associated protein)
- Eif4e (eukaryotic translation initiation factor 4E)
- N4bp2 (NEDD4 binding protein 2)
- Macf1 (microtubule-actin crosslinking factor 1)
- Adcy1 (adenylate cyclase 1)
- Slc12a5 (solute carrier family 12, member 5)
- Rad21 (RAD21 cohesin complex component)
- Arid1a (AT-rich interaction domain 1A)
- Tspan5 (tetraspanin 5)
- Gpm6b (glycoprotein m6b)
- Ppp1r12a (protein phosphatase 1, regulatory subunit 12A)
- Cacna1e (calcium channel, voltage-dependent, R type, alpha 1E subunit)
